Organism: Dictyostelium discoideum
Source: Gene Ontology annotations
Aspect: biological process
Evidence codes: IBA biological aspect of ancestor; IDA direct assay; IEA electronic annotation; IMP mutant phenotype; ISS sequence or structural similarity

Genes annotated directly (2):
- glcS: acts upstream of or within, IMP PMID:18424909 | involved in, IDA PMID:9023987; IEA; IBA
- glgB (1,4-alpha-glucan branching enzyme): involved in, IEA; ISS; IBA

GO term: glycogen biosynthetic process
The chemical reactions and pathways resulting in the formation of glycogen, a polydisperse, highly branched glucan composed of chains of D-glucose residues.
Identifier: GO:0005978
Synonyms: glycogen anabolism; glycogen biosynthesis; glycogen formation; glycogen synthesis
Parent terms: is a glycogen metabolic process; is a glucan biosynthetic process
